Gene list: Childhood Rhabdomyosarcoma
Species: Homo sapiens
Database: Harmonizome dataset DisGeNET Gene-Disease Associations
Link: https://www.disgenet.org/browser/0/1/0/C0220611
Set type: disease
Association: gene-disease associations curated from genetic association studies
Measurement: genetic association by data aggregation from genome-wide association and other genetic association studies

Genes (481):
TGFB1, DMD, AP2A1, RGN, PDIK1L, PACC1, CNR1, CASP3, SGCA, SGK1, MYOG, F2R, WDR48, FSD1L, SLC67A1, IL1R1, FSD1, HDAC4, FEM1A, CD47, HRAS, CIC, SLPI, BMP4, EPHA3,
DEPDC1B, IGF2BP1, PHOX2B, CCN3, PTPN11, BCL2, SIRT2, FGF2, SNAI1, ZNF331, NOS1, PIK3CA, NTRK1, MYOD1, PVALB, MT-CO2, CCND1, SLC2A1, OLIG2, ALK, GLI3, IL6ST, EFS, ACVRL1, PIK3CG,
TRA, SATB2, PDGFC, TNFSF14, SPRY2, SOX11, IFNG, HDAC3, DERL2, TNFRSF10B, MTOR, HLA-DMA, FNDC5, P4HTM, HIF1A, HES1, IL24, PARP1, WASF1, CDKN1A, SSX1, POLDIP2, KDM1A, NANOS1, CDC42,
CXCL16, EDN3, LEF1, HRG, CIITA, PRSS57, NEU2, SP3, NOTCH3, BIRC2, SOX2, CIB2, PDGFRB, SMO, FADD, MAP2K4, NOG, YES1, ERBB2, DUX1, LRPPRC, SERPING1, NACA, EWSR1, WLS,
F2RL2, FBXW4, TAFAZZIN, KIT, SDF4, HMGB1, EPHB2, FOXM1, CDKN1C, RPS6KA2, ITGA2, CA5A, MCL1, DLK1, MAPK14, RNF19A, ESR2, PROM1, KIF22, ARHGEF25, LARGE1, HMGXB3, PPARA, RBPJ, ENO2,
MAPK1, RASGRF1, MPST, AIMP2, CFHR1, TWIST2, SLFN11, ARPC5, TFRC, SYT1, VANGL2, LUC7L3, HMGA2, NCOA1, VIM, ZBTB16, EML4, DES, PAK1, STAT3, TBX2, HEY1, YBX1, ABCB4, MYF6,
TTN, CLTCL1, CYP2B6, RPE65, CHPT1, NOTCH1, PKN1, FOXF2, ERG, BMP2, RHOA, MET, CEACAM5, SMUG1, CDK4, ITGAM, GSTK1, NPM1, SPRY1, CDKN2B, BUB1B, NF1, MAP2K7, ZNF281, ERBB3,
HDAC6, SIX1, MB, KRAS, SYNJ1, JAG1, PTPRC, CHEK2, PTCH1, CFH, CD99, IL6, TH, FGFR4, STIM1, CEACAM7, MTMR11, ANPEP, PANX1, NELL1, SOS1, MMP9, MAML1, PTH, SP1,
FLT1, IGF1, SIRT1, IGF1R, SMAD4, FHL2, VPS13A, ETV7, GORASP1, TNF, FAM193B, STAT6, CEP164, MAGT1, OBP2A, IRS1, COL11A2, DAG1, PPP1R12A, IGFBP6, YAP1, SLC16A4, PAX9, HPSE, UCHL3,
PSG2, ABCG2, PLK1, FUS, MGMT, CAV1, GOLPH3, PCNA, SPRY4, IGFBP2, RAG2, RBBP7, ILK, ST8SIA2, TXN, HMOX1, MAPK8, PAX3, TFE3, CCL2, XIAP, WT1, HNRNPH1, CCK, DLL1,
MSTO1, AADAC, MMP14, MOK, JARID2, TP53, GRAP2, CAVIN4, ZNF609, BRD1, FOXF1, PHB2, PNPLA2, CDKN2A, NHS, MRM2, MIB1, WNK1, DICER1, HGF, MDM2, EZH2, PPRC1, SPP1, HDAC9,
NR4A1, CXCR2, AGER, IAPP, TBX3, NES, HSP90AA1, KAT2B, SLC12A9, PIK3CD, TFCP2, AKT1, HSPA4, CTNNB1, SUZ12, NBN, H2AX, MDM4, PTBP1, BRAF, PAM, CAV3, DMPK, PTCH2, IL22,
SERPINE1, TDP1, SERPINF1, EPO, KIDINS220, TNNT1, EGFR, VEGFA, HLA-A, SMARCA4, CARM1, ETV4, LGALS3, FOXO1, ST8SIA4, ORAI1, TP63, PLAT, BCL2L1, CCL5, EZR, IGF2, INSRR, PMS2, AHSA1,
IL4, FGFR3, FEV, BAG3, POU4F1, HPGDS, DCC, DNMT3B, ALPI, MEF2D, UTS2, RAF1, TAT, APP, ABCB1, MSTN, CKAP4, NCOA2, NR1I2, PLAG1, NGF, XAB2, PARD3, DUX4, PIK3CB,
NOS2, TNFRSF13C, SLC16A3, EGR1, CAV2, ENOX2, ATP2B1, CXCL8, MMP2, GPC5, MYCN, SYP, PDLIM5, MARCKSL1, ROCK1, PTPN22, F3, CEACAM3, HES6, BFSP2, ALPP, WNT2, SHH, MEF2C, TSPAN31,
GGCT, ARRB1, MAP3K10, IL21, MYC, FCGRT, G6PD, SMYD1, WEE1, RB1, MMRN1, RELA, GOLPH3L, SUFU, EPHB4, TANC1, PLG, CDKN2C, FOXO3, LMO4, FN1, EIF3K, SNRPF, ICAM1, COIL,
PLAU, RHD, PDGFRA, MAPK3, DHDDS, SLCO6A1, PECAM1, UVRAG, CXCL12, PTHLH, DNER, ATM, TERT, LIF, CRKL, CDH15, NLRP2, ZHX2, IL15, GPT, SRMS, GLB1, ENG, DYRK1B, GSK3B,
RRM2, TNC, MYF5, INSR, CETN1, SETD2, MBD2, PCDHA4, TGFBR1, NANS, OLFM1, SSX2, SS18, VGLL2, EPOR, RITA1, ABCC3, CCND2, TNFSF10, ODC1, HOXB6, CD274, GLI2, ACTB, CRK,
ACTL6A, PTGS2, GABPA, NRAS, NFE2L2, ABCC1, TBC1D9, PLIN5, FOXS1, CXCR4, UTRN, GLI1, CAVIN1, SMARCB1, FGFR1, LTK, CASP8, KITLG, PAX7, PTEN, SMARCA1, MKI67, ESR1, CLTC, ALB,
EGF, NUTM1, ACKR3, PRKCI, BMF, SLC52A2
